Set: ddost
Species: Homo sapiens
Database: Harmonizome dataset GeneRIF Biological Term Annotations
Description: dolichyl-diphosphooligosaccharide--protein glycosyltransferase subunit (non-catalytic). This gene encodes a component of the oligosaccharyltransferase complex which catalyzes the transfer of high-mannose oligosaccharides to asparagine residues on nascent polypeptides in the lumen of the rough endoplasmic reticulum. The protein complex co-purifies with ribosomes. The product of this gene is also implicated in the processing of advanced glycation endproducts (AGEs), which form from non-enzymatic reactions between sugars and proteins or lipids and are associated with aging and hyperglycemia. [provided by RefSeq, Jul 2008] (NCBI Entrez Gene Database, 1650)
Set type: biological term
Association: gene-biological term associations from literature-supported statements describing functions of genes
Measurement: association by literature curation

Genes (3):
- PRKCSH (PRKCSH beta subunit of glucosidase II)
- LGALS3 (galectin 3)
- DDOST (dolichyl-diphosphooligosaccharide--protein glycosyltransferase non-catalytic subunit)
